Gene list: Increased Lean Body Mass MP:0003960
Species: Mus musculus
Database: Enrichr library MGI Mammalian Phenotype Level 4 2024
Set type: genes associated with a phenotype
Resource: http://www.informatics.jax.org/

Genes (301):
Abcb11, Abcc8, Abcd3, Acbd5, Acot13, Acyp1, Adora1, Adpgk, Agl, Alkal2, Ankrd26, Ap1ar, Ap4e1, Aqp1, Aqp3, Arhgef10l, Arid4b, Arsj, Tat, Atp6ap2, Atp6v1d, Atp8b1, Auts2, Bcat2, Bhmt,
Bnip2, Bscl2, Bzw2, C9orf72, Cacna2d2, Camk1, Cand2, Cavin1, Cbl, Cbx6, Ccdc198, Ccdc28a, Ccnd2, Ccny, Cd14, Cdh10, Cdh23, Ceacam1, Chn1, Chsy3, Cibar1, Cidec, Cimip2c, Ckb, Clcnka,
Clec3a, Clpp, Cmtr2, Cnot6l, Cnot7, Cobll1, Col11a2, Col1a1, Copb2, Csmd3, Ctdspl2, Cyba, Cygb, Cyp27a1, Cyth3, Dact3, Dazap1, Dbn1, Dclk2, Dcun1d3, Ddhd1, Ddr2, Dhx40, Dlg4, Dlgap4,
Dll1, Dmd, Dmp1, Dnajc14, Dock9, Dop1b, Dpf1, Dscc1, Duoxa2, Dus2, Dusp26, Dynlrb2, E2f3, Edem1, Efr3b, Ehmt1, Elmo1, Elmod1, Elovl6, Emd, Emx1, Enam, Ensa, Epb41l1, Epb41l5,
Erap1, Erp44, Esrra, Fam120a, Fam161a, Fam163a, Fcrl2, Fgf21, Fkbp5, Fnbp1l, Foxp1, Fto, G0s2, Gabra2, Galnt18, Gcgr, Gdap2, Gkn2, Gmeb2, Gnas, Gngt2, Gpld1, Gpr21, Gpr22, Gpr55,
Gpr65, Gpr82, Grb10, Grik1, Gsk3a, Gxylt2, Hgsnat, HLA-B, Hspbap1, Htr1b, Ifitm1, Ik, Ino80d, Iqcb1, Irgm1, Itch, Izumo1r, Jmjd4, Kcnb1, Kcne1, Klf15, Klhl42, Krtap17-1, Lep, Leprot,
Lingo2, Lmod3, Lrrc41, Lst1, Ly86, Map3k1, Mc4r, Mchr1, Med23, Mgme1, Mid1, Mir92b, Mlec, Mlx, Mmaa, Mras, Mstn, Mthfd2l, Mturn, Myl3, Myo6, Naa10, Nadk, Natd1, Ncoa1,
Ndufs3, Notum, Npepps, Nrxn1, Nrxn2, Ntrk2, Nudt6, Nup37, Ogdh, Orc1, Osbpl3, Otp, Pacsin2, Pbx3, Pcdh18, Pcna, Pcsk5, Pde1a, Pdxp, Pdzd8, Peli1, Peli3, Pfkm, Phf20l1, Pitpnc1,
Pitx3, Plb1, Plcb4, Plin1, Pnlip, Polb, Pomc, Ppp1r3g, Prdm10, Prdm4, Prelid2, Prkch, Ptchd1, Ptpn11, Ptpn14, Ptprd, Pum2, Pyy, Rab3ip, Rabl6, Rad54l2, Rasgrf1, Rbm22, Rcan1, Retreg3,
Rlbp1, Rnf10, Sag, Ror2, Rrbp1, Rreb1, Rspo1, Runx2, Scamp5, Scarb2, Scg5, Sertad2, Sgms1, Sh3kbp1, Shisa7, Sik1, Sik3, Slc13a5, Slc24a3, Gda, Slc25a30, Slc29a3, Slc3a1, Slc51b, Slc6a8,
Slc7a7, Smagp, Snap29, Snap47, Sox21, Ssbp2, Ssh2, Stim2, Stx16, Syne2, Synm, Tars3, Tbc1d7, Tbl1xr1, Tcf7l2, Tex261, Tfap4, Tfeb, Tff1, Tgm6, THUMPD3-AS1, Tial1, Timm50, Tmem18, Tmem248,
Tmem72, Tnks, Trappc9, Trim29, Ttbk1, Twist1, Umod, Ush1c, Usp15, Usp19, Usp22, Vgf, Vil1, Vipr2, Vkorc1l1, Vsig4, Wrap53, Xylb, Ydjc, Zbed6, Zbtb16, Zbtb43, Zfp746, Zhx3, ZNF565,
Zranb1
